InterPro Predicted Protein Domain Annotations
Organism: Homo sapiens
Source: Harmonizome
Protein domains predicted for gene products based on sequence similarity to known domain signatures

ALDOA, ALDOB, ALDOC (Fructose-bisphosphate aldolase class-I, eukaryotic-type)
SYCP2 (Synaptonemal complex protein 2)
JSRP1 (Junctional sarcoplasmic reticulum protein 1)
CAT (Catalase core domain)
KRI1 (Kri1-like, C-terminal)
MTSS1 (I-BAR domain containing protein MIM)
RPL23A (Ribosomal protein L23/L25, conserved site)
MTRFR, MRPL58, MTRF1, MTRF1L (Peptide chain release factor class I/class II)
PPDPFL, PPDPF (Pancreatic progenitor cell differentiation and proliferation factor)
POT1 (Telomeric single stranded DNA binding POT1/Cdc13)
CC2D2A (CC2D2A, N-terminal, C2 domain)
APLP1, APLP2, APP (Beta-amyloid precursor protein C-terminal)
UBA1, UBA2, UBA6, UBA7 (Ubiquitin-like 1 activating enzyme, catalytic cysteine domain)
TMBIM6 (Bax inhibitor 1, conserved site)
TMEM65 (Transmembrane protein 65)
TFDP2 (Transcription factor DP2)
TOP1, TOP1MT (DNA topoisomerase I, DNA binding, mixed alpha/beta motif, eukaryotic-type)
COX15 (COX15/CtaA family)
DEFA1, DEFA3, DEFA4, DEFA5, DEFA6 (Alpha-defensin)
ARPC2 (Actin-related protein 2/3 complex subunit 2)
THOC2 (THO complex, subunitTHOC2, C-terminal)
SDHAF2 (Succinate dehydrogenase assembly factor 2, mitochondrial)
MRPL9, RNASEH1 (Ribosomal protein L9/RNase H1, N-terminal)
RPL19 (Ribosomal protein L19/L19e conserved site)
CDHR5 (Cadherin-related family member 5)
C3, C4A, C4B_2, C5 (Anaphylatoxin, complement system domain)
BDNF, NGF, NTF3, NTF4 (Nerve growth factor-related)
GPR3 (G protein-coupled receptor 3)
MTG1 (GTP-binding protein, ribosome biogenesis, YlqF)
HGH1 (Protein HGH1 N-terminal)
